Organism: Mus musculus
Source: singleCellBase
Tissue: Lung and lymph node

Markers, PMID 32183351 (2):
Retnlg, S100a8

Cell type: Neutrophils, Lung and lymph node
Papers: Comparative Molecular Analysis of Cancer Behavior Cultured In Vitro, In Vivo, and Ex Vivo
